Human T-cell lymphotrophic virus type 1 (strain ATK): curated Gene Ontology annotations
Source: UniProt-GOA
Evidence codes: EXP inferred from experiment; IDA direct assay; IPI physical interaction

host cell cytoplasm (cellular component, GO:0030430)
- Tax (Protein Tax-1): located in, EXP PMID:29665857; located in, EXP PMID:22789739

host cell nucleus (cellular component, GO:0042025)
- Tax: located in, EXP PMID:22789739

symbiont-mediated suppression of host translation (biological process, GO:0039604)
- gag-pro (Gag-Pro polyprotein): involved in, IDA PMID:14610163

aspartic-type endopeptidase activity (molecular function, GO:0004190)
- gag-pro: enables, IDA PMID:10037763

protein binding (molecular function, GO:0005515)
- HBZ (HTLV-1 basic zipper factor): enables, IPI with UniProtKB:O15525 PMID:20102225; enables, IPI with UniProtKB:O75444 PMID:20102225; enables, IPI with UniProtKB:P05412 PMID:20102225
- Tax: enables, IPI with UniProtKB:O14920 PMID:16126728; enables, IPI with UniProtKB:O14920 PMID:16129692; enables, IPI with UniProtKB:Q9UBN7 PMID:21532619
- P0C205 (Protein Rex): enables, IPI with UniProtKB:Q9UPY3 PMID:20869963
